Epstein-Barr virus infection
Homo sapiens, GenCC gene-disease validity submissions

Identifier: MONDO:0005111

Genes (1):
- IL27RA (interleukin 27 receptor subunit alpha): moderate (autosomal recessive, PanelApp Australia) PMID:38509369
